Organism: Homo sapiens
Source: DGIdb

Targets (4):
- BRCA1 (BRCA1 DNA repair associated): DTC
- CYP1A2 (cytochrome P450 family 1 subfamily A member 2): DTC
- EHMT2 (euchromatic histone lysine methyltransferase 2): DTC
- USP1 (ubiquitin specific peptidase 1): DTC

Compound: VITAMIN B2
